Bean-pod mottle virus (strain Kentucky G7): curated Gene Ontology annotations
Source: UniProt-GOA
Evidence codes: ISS sequence or structural similarity

host cell endoplasmic reticulum (cellular component, GO:0044165)
- Q9YJU5 (RNA1 polyprotein): located in, ISS

host cell membrane (cellular component, GO:0033644)
- Q9YJU5: located in, ISS
